Transcription factor: HP1b (Heterochromatin Protein 1b)
Species: Drosophila melanogaster
Database: TransmiR v3, ChIP-seq

Level 1: binding at a predicted promoter (156):
dme-mir-4944, dme-mir-2a-1, dme-mir-4960, dme-mir-999, dme-mir-4956, dme-mir-982, dme-mir-4954, dme-mir-9378, dme-mir-4911, dme-mir-2492, dme-mir-4952, dme-mir-970, dme-mir-7, dme-mir-375, dme-mir-287, dme-let-7, dme-mir-278, dme-mir-92a, dme-mir-2500, dme-mir-9371, dme-mir-2535b, dme-mir-2282, dme-mir-4958, dme-mir-4951, dme-mir-1013,
dme-mir-1016, dme-mir-996, dme-mir-2489, dme-mir-12, dme-mir-2283, dme-mir-2b-2, dme-mir-4915, dme-mir-307a, dme-mir-4964, dme-mir-986, dme-mir-9377, dme-mir-10404, dme-mir-13b-2, dme-mir-193, dme-mir-4971, dme-mir-2493, dme-mir-3644, dme-mir-4980, dme-mir-4942, dme-mir-998, dme-mir-2497, dme-mir-4974, dme-mir-1007, dme-mir-310, dme-mir-4972,
dme-mir-313, dme-mir-4983, dme-mir-4913, dme-mir-3642, dme-mir-4948, dme-mir-4967, dme-mir-4949, dme-mir-275, dme-mir-1006, dme-mir-281-1, dme-mir-281-2, dme-mir-4910, dme-mir-4961, dme-mir-303, dme-mir-276a, dme-mir-4981, dme-mir-2281, dme-mir-9380, dme-mir-9372, dme-mir-210, dme-mir-282, dme-mir-308, dme-mir-1000, dme-mir-2b-1, dme-mir-252,
dme-mir-305, dme-mir-iab-8, dme-mir-2496, dme-mir-190, dme-mir-279, dme-mir-2a-2, dme-mir-33, dme-mir-184, dme-mir-3643, dme-mir-995, dme-mir-4962, dme-mir-4968, dme-mir-9383, dme-mir-4957, dme-mir-991, dme-mir-9370, dme-mir-4945, dme-mir-1008, dme-mir-9384, dme-mir-4978, dme-mir-283, dme-mir-124, dme-bantam, dme-mir-311, dme-mir-1005,
dme-mir-8, dme-mir-9374, dme-mir-2279, dme-mir-2498, dme-mir-315, dme-mir-1010, dme-mir-9b, dme-mir-966, dme-mir-2495, dme-mir-987, dme-mir-79, dme-mir-11, dme-mir-992, dme-mir-304, dme-mir-4982, dme-mir-4987, dme-mir-993, dme-mir-4914, dme-mir-1012, dme-mir-1001, dme-mir-9379, dme-mir-967, dme-mir-9382, dme-mir-4940, dme-mir-263b,
dme-mir-306, dme-mir-4985, dme-mir-4970, dme-mir-965, dme-mir-4984, dme-mir-3645, dme-mir-9373, dme-mir-4965, dme-mir-1003, dme-mir-1, dme-mir-9a, dme-mir-9375, dme-mir-11182, dme-mir-980, dme-mir-312, dme-mir-4969, dme-mir-125, dme-mir-10, dme-mir-4977, dme-mir-100, dme-mir-87, dme-mir-3641, dme-mir-2494, dme-mir-4953, dme-mir-9c,
dme-mir-932, dme-mir-4943, dme-mir-92b, dme-mir-1015, dme-mir-1009, dme-mir-2491
